Set: Poisoning (part 2 of 3)
Species: Homo sapiens
Database: Harmonizome dataset CTD Gene-Disease Associations
Link: http://ctdbase.org/detail.go?type=disease&acc=MESH:D011041
Set type: disease
Association: gene-disease associations by manual literature curation
Measurement: association by literature curation

Genes, continued:
SYCE2, KHSRP, CREBL2, TUT7, SOX8, DIPK1A, PSMB5, XRCC5, LRP1, ECHS1, COL6A3, LIFR, DCXR, ANP32A, TRAF6, CEP55, ADH7, DIO3, PTAFR, SLCO1B3, GBE1, F8, GCNT1, DDHD1, MRPL49,
GABRP, CDC42SE1, ITPK1, INPP5D, MSRB1, TLN1, SP4, SLC30A7, SBNO1, SNRPA1, RALGPS2, TEP1, SORBS2, SHANK2, HNRNPAB, CARHSP1, GRK3, NEK6, PGM3, FNDC3B, UTRN, DNASE1L3, YARS1, PIGR, CLTC,
COX6B1, ITPR2, ARAF, ATP7B, KCNMA1, PGAM1, GHRL, RCAN1, SPTAN1, COX19, ZNF622, S100Z, TMEM156, RBM15B, ZBTB34, RASL10B, HOXA1, PRKACA, RAMP1, GABRA2, DAB2, BIK, CCR1, COX17, SARDH,
CCT7, CABLES1, ADAMTS5, IFITM2, MAP1LC3A, MBD1, ZYX, ARHGAP18, DPP7, PPP1R13L, CDC42EP4, EMD, MRPL15, HKDC1, VPS29, RUFY2, WRN, TSHZ3, PARP12, LCOR, MARCHF5, MICALL1, LCMT2, PEX1, GFUS,
ZMYM2, ZMYM6, NTM, FAM13C, IL17A, GATA3, MEIS1, TLE5, WWP1, INPP4B, SERINC1, ADNP, CMTM6, SMYD3, PRPF8, BAG4, KANK1, BMP2K, SNX16, CPLX1, PNKD, TOMM70, ARSB, EHD2, SEMA4D,
SLC22A1, RFC4, PEX11A, ATP8B1, SELENOW, TPD52, FGF21, ECI1, RAB31, SULT1B1, ILF3, AEN, PLA2G12A, SLC4A2, PLEKHF1, PRKD1, TSLP, NAV2, PYGB, RIGI, SLC38A4, TYRP1, P4HA2, SON, NRTN,
LMAN1, AJUBA, EZH2, ACAT1, LPIN1, CFI, PPIF, ITGB6, OLFML3, GRM1, TYR, JAG1, ZNF624, SNHG3, FBL, ART3, ADCY2, AGPS, NFATC2, NIT1, RFC1, MCTP1, IPO4, ATOX1, PFDN5,
DOCK4, CHTF18, AGTRAP, KHDRBS1, EIF2AK4, TIFA, RFWD3, PABPC4, IDS, SYT12, SUOX, PHF11, MUC5AC, SPRYD4, ZYG11B, ERICH1, TSFM, LCORL, GPR180, NHLRC3, SEMA3G, MIOS, FRAT1, HSPA14, TRIM26,
AGPAT5, PUS7, CREB3, RBFOX2, KMT5B, PARD6B, ENSA, SNX4, CLCC1, SAP30L, RCHY1, EPC2, N4BP2, SMARCAL1, GRHL3, CAPRIN2, APOLD1, LTV1, NCOA4, CTSH, PDGFC, SERPINI1, IGFALS, PSMD4, DACT1,
ANKRD1, LTBR, GAD2, CX3CR1, PKP2, CD274, KDM3A, RECQL4, GATA1, PPP2R2A, OXT, ZEB1, SLC6A2, SLC9A1, SCNN1A, CD38, SLC22A3, PDYN, CAPG, RBM3, IDH3A, PODXL, ANAPC1, IGSF1, KDM2B,
TRIM59, HNRNPF, SLC32A1, PSMD7, SLC14A2, MACROH2A1, SMARCE1, HLA-DMA, TMED10, BORA, JCHAIN, EIF4G3, PNISR, ATP5MG, SMARCA5, ACP1, SYVN1, PTPRN2, MT-ND1, FH, HTRA3, SATB2, DCN, NR3C2, SKIL,
CDH17, DKK3, SYN1, IL10RB, TCF3, OXCT1, RPS15, IRF7, PIK3CG, PPP1CB, CHST6, RLF, SYT7, MOG, SOS2, SLC38A5, MARS2, DOCK7, KCMF1, RPS25, DOCK11, CHM, DDX60, CLP1, TSPAN33,
PDCD6, GALNT11, UQCRQ, RASEF, GET1, KLHL23, SLC49A4, PRSS35, TMEM63A, EFNA4, AP1M1, SYBU, NEK1, E2F6, U2AF1, PRR13, GABARAPL2, PANK2, RCAN3, ARRB2, PSMA1, MYO1B, SHCBP1, ASF1B, GRB2,
TMPRSS2, BBOX1, UBE2L6, RECK, SVIL, GLRA1, OLFM1, ABCF1, HPCAL1, KLF15, SLC17A1, DNPH1, SLC38A1, EEPD1, TMTC2, SH3BGRL, STK10, PTPRZ1, PIP4K2A, TYK2, CREB5, SLC44A1, ARRDC4, RBM5, EML4,
NEAT1, RBPJ, GCDH, MN1, RPS16, GRHPR, SMC3, RPL21, SATB1, PANK1, USP3, TMEM168, RFX7, ZNFX1, FNIP2, CASC3, SLC25A44, SETDB2, SF3A2, PM20D2, GPBP1L1, NEURL3, PHF13, SFPQ, PCSK9,
HSD17B3, ST6GAL1, P2RX7, FBLN1, IRAK1, PAICS, CCR7, NR1H4, FGF7, BMP7, HEXB, F5, HNRNPA1, ATAD2, ATP5PO, RPL31, RPL27A, PPBP, DLC1, MSR1, CLIC4, TRAF1, GRIA2, ALDH7A1, CSRP1,
NGLY1, RSRC1, WDR18, EEIG2, MOK, PSMG1, ZFTRAF1, MRPS18A, HDAC8, ACOX3, APBA3, FBXL5, RIOX2, MACO1, DNAJC21, NDUFAF4, ZFYVE16, TXNDC16, TPCN2, CRMP1, CETN2, OAS3, NAAA, ECI2, TMEM38A,
TRMT6, MIS18BP1, HIF1AN, MFSD1, ATG3, TRPC1, GRAMD2B, MDC1, ZFP41, MBLAC2, INTS13, ADPRM, RASA3, NMI, GTF2H5, JARID2, PIDD1, UBTF, SPRED1, YRDC, CCAR1, GNA14, NEK4, GRIK2, NPTX1,
TIMM23, EIF2B4, MBD2, SEMA3B, SCAMP1, NTHL1, SEPHS1, SEC63, KIF11, CYP26A1, UNC5B, RASA1, NCOA3, GARS1, PINK1, IFI44, PCTP, TFAP2A, CRABP2, PMEPA1, UBE2I, COL8A1, FDX1, TMT1A, MAL,
ATP2B2, GLI1, NUCB2, SOAT1, GPSM2, HTR3A, BAZ1A, MTR, CTSS, NCOR1, HDC, PROC, RARB, ADCY9, MEIS2, ABCB6, TMED5, TMED9, KNL1, AQP2, CALML4, FGF18, UAP1L1, SMTN, EIF4EBP2,
KHK, CRYAA, BMP5, SEC24D, TMEM140, BACH2, MEF2D, NDUFS5, CYP4F2, LPAR1, RHBDD3, MAML2, MRPS11, SNHG1, SNHG8, OPRK1, CPE, CIDEA, CNOT9, CCDC138, ILKAP, PTGER2, MED11, WHRN, TRIM39,
PPIB, COL6A2, NET1, MPG, RPS3A, HBA1, DDIT4L, PTPRK, PRKCG, PSMC3IP, ST3GAL1, BHLHE41, SIDT2, VPS13D, NAPEPLD, RAPGEF6, GTF2H4, CHIC2, NAA50, MTPN, MRPL16, HCFC1R1, CREB3L2, TMEFF1, HNRNPM,
DGCR8, GATAD2A, SEH1L, PHC3, MORC3, ECE2, ARHGAP45, WDR77, PSPC1, EXOSC5, ABCA12, SEMA7A, ANGPTL6, OPHN1, CCDC90B, CENPQ, HACD3, FTSJ1, API5, SESTD1, PKN2, ELK4, MED14, RAB1A, TXNDC5,
LRRC8C, SSBP3, TIMM10, ATP5PB, CELA2A, SOCS6, TRIP10, TRIM38, ST6GALNAC4, OGDH, TGM1, ATR, AVPR1A, KIF2C, FGB, PTPN13, MTARC1, INPP1, SERPINA3, MAPK8IP1, LRIG1, KLHL21, VIPR1, FARSB, CHRNB1,
TAX1BP1, TIMM9, GFPT1, ZDHHC2, EHD1, CYTIP, SELPLG, CISD1, NDUFS3, NDUFS8, FARP1, PRKAR2B, RIPK1, CMBL, CARS1, ERBB4, SLCO4A1, NFIC, NTS, CA3, TFPI2, IL3, SLC7A6, SIPA1L1, TMEM33,
CDCA4, WDR3, KAZN, RNF146, NTNG1, FEM1B, STEAP2, SLCO4C1, NDUFA6, KCNMB4, LRPPRC, NINJ2, DUSP11, SLC46A3, BNIP1, MAPRE3, SEPTIN7, RBM15, AKAP5, WDR36, WDR33, DMTF1, MRPL4, SRGAP2, GBP3,
IL13, CALM2, NFKBIE, NPY1R, APC, MT-CO2, IFNGR2, KDM1B, PACRGL, TTC33, TDRD9, ZNF235, C2CD3, TMEM263, TBC1D32, PTMA, VIP, PIMREG, BEX3, PWP1, GCNA, INTS10, RWDD2A, GOLGB1, ZFP90,
SCRN3, CAMK2G, RNFT1, RFX3, SOWAHA, SECISBP2L, MIR221, BAG2, SLC7A4, ZNF641, POFUT2, PITX2, PHPT1, TIMM8A, SLC44A5, TFR2, PLPP2, GOSR2, MCCC2, DCBLD2, TMTC3, FUCA1, AKAP13, FGD5, TGOLN2,
NDUFS4, TOLLIP, OLAH, DOLK, WDSUB1, TAF11, TAF10, FASTKD5, SF3B1, UCP1, HSPA6, TOP1, AGXT, DMBT1, HRK, CAD, BCAR3, IFNA1, LIPA, PPP2R1A, RUNX1, GINS1, HSD17B2, C1S, HPCA,
DCPS, PLCL1, FGFR1OP2, SSB, NODAL, MIA2, STK38L, ASAP1, PREPL, GNG5, HSPB2, MT1M, MYNN, FEM1C, CHD1L, TERF2, CHD7, AGFG1, RTN4IP1, REN, VRK1, GCSH, DCUN1D4, QKI, AIG1,
TRIM13, MTDH, DMPK, MIB1, RGS20, PHLDB3, DYSF, PITPNC1, CLMN, SCN1A, PRPH, MAP3K12, HS3ST1, KIF4A, MGAT2, VEGFB, PPP1R2, FBXO9, PAX3, COLEC12, PYCR1, GNAI3, TOR3A, IL24, HMOX2,
SMAD4, SLPI, KRT7, IL1RAP, FZD2, KCNJ8, MDH2, SMARCA4, RBPMS, DLGAP1, ZDHHC21, SNAPC3, EVA1B, TRDMT1, LY75, TNRC18, TTF1, FAM81A, SLC39A3, ATG10, PIGF, PLCXD2, ENY2, ATAD2B, NARS2,
CYYR1, HS2ST1, MAN1C1, TMOD2, ADCY6, SLC25A30, LYZ, PARD3, SERINC2, CALCRL, ARL4D, PRDM1, PMVK, PRICKLE1, SLC25A13, GMPS, CDC42BPA, PCP4L1, DPYD, RGS3, GRPEL1, ATP1B3, NME2, RETSAT, ILK,
PGRMC1, CPEB1, IGSF9, FASTK, OAZ1, WDR45, OSER1, PLAAT4, HNRNPH3, NUMB, EXOC6, NDUFB3, RNF34, B3GNT5, GFPT2, SFXN3, MED13, RAB12, PAK6, ARID4B, SRP72, GPCPD1, SDCBP2, AKR1A1, PF4,
ABCG8, ANKDD1A, CDIP1, UBL4A, LRRC40, PRXL2B, SETD1A, ATG4C, ZNF697, ZNF451, MORN2, SGPP2, BKGD, CCDC15, MOB3A, TRMT11, MED26, ZNF79, LRP2, SIRPA, LOXL1, LAMC1, RPL13, CCL11, BRD2,
ARHGAP29, DDAH2, LYPLA1, CTPS1, CTNNAL1, DDR2, CAMP, GNL3, GOLGA4, SMOC2, MBNL1, CUL3, STIL, HEBP2, ST3GAL6, DBP, LEPR, FANCL, FBXL20, MRPL18, MRPL19, SNCB, PCDH18, BUB3, PNPO,
CBX1, EEA1, METRN, PSMD3, RSL1D1, ARHGAP24, CUX2, NGB, FOXO4, GNB5, GIT2, S100A3, STX6, DNAJC1, MID1, SNAP29, CRLS1, RPLP2, PEX13, OSR2, TMTC4, TNRC6B, MBD4, DEPDC1, ADI1,
HIP1R, ERCC5, FLNA, NCAPG2, ANG, SPON2, IVL, CRYZ, TXNRD2, TPT1, SLC38A9, DUOX1, ACSF2, ABHD17A, ZNF473, PEX11B, USP34, DISP1, ASMTL, DHX30, PPP1R7, GPR107, ABI3BP, NUDCD2, TASOR,
UBE2Z, AQR, AKAP17A, ZDHHC13, COG6, SCAMP2, CLDN10, PYGL, ATP2B1, ACTN4, KNTC1, RANGAP1, CBX3, RABGGTB, CD82, CSTF3, DBT, FXYD3, LGALS2, MOGAT1, NUDT4, NDRG4, MYH11, RAB30, MAP3K14,
PDE5A, LAMC2, MB, ANXA6, SMC4, SAA3P, OXTR, CAMK4, EIF2AK2, AMBP, CYP2S1, HTR2C, TCOF1, RTN1, H1-5, PXMP4, IMPACT, ZHX2, IPO5, KCNJ15, MXD4, GSTO2, EZH1, NDUFB6, IKZF1,
SLC39A11, SLC35B1, CCDC85B, ERMP1, TPST1, RYBP, NUAK2, GLCCI1, ARAP2, ATP9A, PPP2R5A, ZIC1, POU2F2, GCA, PRPSAP1, UFD1, N4BP2L1, APOC2, SYN2, TYRO3, SLC51B, AGPAT3, TRPV2, PSMA6, OAS1,
LAMA2, RPL22, WNT4, CXCR2, SLC37A4, DYNLL1, PDXP, ANAPC4, C8G, MAD2L2, HELQ, NSD3, ZC3H6, KLHL9, BFAR, SRRM1, PHC1, APPL1, SNHG11, VAPA, TBCEL, IRF2BPL, CCDC28B, KCNJ10, UBR1,
DDX52, WNT9A, ZNF395, P3H2, TET1, SNRNP70, VKORC1L1, RPP25, ZBTB24, SBF2, COQ2, STRADA, IMP3, SS18, UNC13C, RTN3, PRMT6, SIX5, ST8SIA3, RBM34, IFT20, SNX25, PPP4C, ING4, RBM43,
TOR1AIP2, SNAPIN, FAM13B, DROSHA, PLSCR3, KLHL20, TASOR2, ZNF550, ZNF37A, TNKS, PUS7L, NSMCE2, GPR132, ANKRD13A, TYW3, SPIC, TBX3, UBA52, DLX2, GNA12, CCNH, FTCD, SLC15A2, SLC25A3, CDC7,
RGS5, CCL17, FGFR2, CPEB3, ALG2, DPH5, BCL2L13, PLPBP, MAP6, PLLP, BRWD1, KLHL7, PRKCSH, H2AZ2, ACAA1, SBK1, CDR2, GNAL, HIPK3, IGF2BP3, UBE2K, LFNG, TFB1M, FABP6, EPC1,
TMF1, HEATR1, ZCCHC7, DNAJC5, DNMT3L, PTPRA, DVL1, PPM1G, SAMD9L, BST1, TMEM43, STX11, SEMA4A, OTUD1, PIP5K1B, SLC31A1, BRAF, CYP2C8, SHBG, LAMB3, LGALS3BP, PLK4, NTRK1, NRIP1, WT1,
FOLR1, GLB1, CAVIN2, ECM1, PFKFB1, ETV4, GNG11, CSE1L, NUDT7, RRAS, FGL1, LY86, NTRK3, SYNJ2, GAS7, RPL17, ETFDH, VPS13C, TMEM165, TTC27, KLHDC2, NADK2, FRYL, ATAD1, POLR3G,
HOOK1, TMEM67, GLOD4, DHPS, TM9SF3, GALNT18, FER, SLFN5, TAF5L, FILIP1, AP3S1, CCDC82, DLL4, GCC1, HERPUD2, RSPO3, TUBB4A, LUC7L3, MRPL50, MOCS2, IYD, IPO11, CPPED1, MICAL1, ACOT8,
MLLT6, TSSC4, MBD6, ING5, CCDC92, GSE1, ARHGEF39, METTL6, TXNRD3, NOB1, TMEM42, TMLHE, SLC17A5, IFT88, SSRP1, GPC4, SLC38A3, DAAM1, KLK6, CHSY1, DIAPH3, PRMT2, RPL9, FJX1, SLC27A3,
C5AR1, MLC1, LIMK2, LIMK1, UAP1, CENPH, GALR2, HSD3B7, TNFSF14, IRAK3, SEPTIN4, BOP1, PLEKHO1, RRAGD, PTP4A3, PLEKHA5, CCNT2, PACSIN2, TRIOBP, SEM1, ADCY5, CYFIP2, PDP1, RNASEH2A, ADARB1,
PRKD3, KCNK1, LAMP1, EI24, CRELD2, PLCE1, MANF, BAAT, GLS2, CDH5, PELI1, ELOVL2, MAD2L1, LTA, OTP, PCID2, KBTBD4, TTC19, SNHG7, MRPS24, TOGARAM1, UTP6, LMBRD2, DIMT1, TMEM79,
MPPE1, ZBTB5, CPED1, PPME1, ZNF224, RTTN, SPATS2, PRKAA2, KDM1A, BEX2, SNRPD1, PBLD, RNF128, PPP1R14B, WDR4, HCRT, PDCD2, ARMCX3, RHBDF2, NBR1, CD302, EEF1B2, B3GNT2, GNAZ, RECQL,
SUV39H2, TREM2, FEZ1, MFSD2A, GLI3, FCGR2B, INMT, PPAT, AFF4, CREG1, SLC13A2, ATP5IF1, LTBP1, SEMA3C, SNHG29, RBM23, DORIP1, DTD2, C9orf85, MED7, CFAP96, EAPP, COA8, AK9, SDF2L1,
SMAD1, COL5A2, WIPI1, SGSM3, TFAP4, TRIM6, ATP10A, DYNC2LI1, LAPTM4B, RGS13, NSUN2, ARFGEF1, IFI16, PRRX2, UBR7, CCNK, ALG13, STRN, DERL2, RAD52, YME1L1, FNDC3A, IKZF2, ADAT2, ABHD14A,
HAUS4, DCUN1D1, BLZF1, RHOF, FUCA2, PNPT1, ELF4, SIN3A, FGGY, DYM, PAK1IP1, ARPC5, NUP35, STMN3, AKR1B10, GSTA5, PLA2G6, LIN7A, PRIM2, FBP2, HDAC4, PRF1, SGO1, PERP, VDR,
TCF7L2, STK17B, RBBP8, PRKCH, CYP21A2, MYO5A, KRT5, GRM5, DHRS4, FOXN3, EPCAM, SEL1L, PCYT2, BRD8, HLTF, NDUFA13, PPP2R1B, RPIA, AP1S2, ARL6IP1, DNAJB5, CD3G, ALDH8A1, LZTFL1, CNN2,
DEGS1, EHD3, PEMT, DDX46, CIDEB, SSBP1, AIMP1, KDM4B, FAIM, BDKRB1, ABCC6, RASGRP1, ENG, ETFA, FIGNL1, RPL10, GDF10, RUNX3, NR0B1, HIVEP1, IL16, CDADC1, DONSON, CRYZL1, CHST11,
PKIG, NEDD1, PCMT1, PRKD2, PREX1, STON2, NSL1, RND2, TMCC3, TRIP6, ACVR2A, PDCD11, VAPB, ESCO1, CARD6, PHYHD1, USP32, LDLRAD4, CCNY, DSPP, FARSA, PLA2G15, NDUFB7, ABCA7, HYCC2,
MCU, NXT1, ADH1C, APTX, APEX2, FYRD1, CRBN, USP25, PKDCC, STK40, SEC61G, IWS1, MRPL33, PBRM1, RNF144A, METTL3, SPCS3, FKBP2, CHST1, CYTH2, DAPL1, DCP2, DDX59, ZNF394, GLRA2,
RBM6, LDLRAP1, ATG14, MFF, CISD2, PIGH, INO80C, NCLN, C21orf91, GPR87, PDIK1L, FASTKD3, CWF19L2, TRAIP, ZFPM1, BCL6B, ARHGAP22, GMDS, DDX39A, INPP5A, CKAP2L, PAIP1, GRM2, TRA2B, ROBO2,
PGAP2, TUBB4B, BAZ1B, MICAL2, RB1CC1, SEPTIN11, ASRGL1, SFTPB, S100P, UGT1A7, PECR, H6PD, FANCI, RAP1A, NRXN1, CLDN7, HSPB6, SERBP1, DRD3, SULT1E1, CFH, SLC8A1, INHBB, MECP2, SLC25A4,
ETHE1, FLRT2, DOCK8, NIPBL, LRPAP1, ARHGAP26, PCYT1A, MMP7, FGF12, MAP3K4, RXRG, SMURF2, MAGED2, PGAM2, DNM2, RNF13, TRIO, TLE4, GPATCH4, PPP1R13B, BPNT1, SPAST, RHBDD2, BPNT2, CAMTA1,
HARS1, HEG1, GTF2F1, FZD9, RALB, RAB28, POLI, C2CD2L, DKK2, EXOC4, EPHB1, EPHB6, VRK2, VEZF1, TRAFD1, MARCHF2, OTULINL, WTAP, SLU7, GAK, PLIN3, SLC33A1, XPNPEP2, NDUFS7, LRP11,
NHSL1, ANKRD28, PPM1H, STYX, EMG1, MLX, CAPN7, YIPF5, PCSK6, CALU, CCN3, POLG, GK, CCL8, VEGFD, CDK7, MASP1, STK39, SLC22A4, S100G, SRBD1, BICRA, NCCRP1, ZNF557, ZNF551,
THAP10, CARNMT1, TAT, HTR1A, HDDC2, MT-ND3, TRAPPC9, TRAPPC1, SRRT, SAFB2, TIGD2, MRPL39, LDAF1, XTBD1, CCDC136, ZRSR2P1, NEUROG3, PFDN2, SEMA5B, MOAP1, RPP30, LIN37, DHX57, USP21, DNAJC8,
C1QTNF1, CEP83, AHCYL2, IMP4, HEXIM2, OSCP1, CDCA7, CRISPLD2, PFKM, LAPTM5, ARHGDIB, NEDD4, COL11A1, OPA1, ADRA2A, CHRNA7, HDGF, ME3, EXOSC8, AOC3, PIK3R5, MFN1, ADRA1A, CD68, AIFM2,
GJB2, KCNB1, FILIP1L, SCG5, E2F5, WNT11, AGL, KIDINS220, WNT1, CDK2AP1, LSM6, SHOC2, CLEC4E, DOCK10, KLHL5, BRD4, MBOAT1, LIG3, ZBTB1, TNFRSF10D, NDUFAF1, ATP6V0D1, DDX50, IRX1, SDAD1,
NDUFB5, CHDH, CDC73, CCDC34, IGHM, SHISA5, NT5C2, CEPT1, ZBTB44, BPGM, CEP68, DOP1B, IL4I1, SPSB2, PRRG4, SAT2, PIK3AP1, CREB3L1, PRR11, GMPR, PPM1K, CDC50A, FKBP8, GABRB3, LTB,
ACTN1, ALDH5A1, CAV2, AGR2, MMP8, IL10RA, KIF22, DAP, IDE, XRCC4, RPS24, ARPP19, PMM1, SULT2B1, PSMA3, DDX6, CD81, SPINT2, IRX5, MLEC, AKT3, FGD4, MPST, PLEKHA6, MT-CO3,
APOBEC3B, TAF9B, FAM13A, CAVIN1, CHRM1, CNR2, SCP2, C4B, MRAS, SLC13A3, CHAF1B, APLN, NIBAN1, MAP3K6, LSP1, MIR99B, SYT9, SCRIB, FOXP4, ILDR2, SCML2, SAP30BP, LRRC49, ENDOU, APBA1,
EPB41L4A-AS1, SYNRG, SLCO1C1, GLMN, MIS12, CEP95, KLHL26, CDC23, POLR1D, HOXB5, TOR2A, CMSS1, DDX28, TMEM125, NOC4L, WDR5B, TSEN15, ORAI3, AIFM3, EBAG9, ATXN7L2, RFXAP, AAK1, CCDC18, TNFRSF17,
TMEM200A, MTFMT, OSGEP, ITPRIP, SLC35A1, METTL5, KIF13A, CRTAP, SRD5A3, SYT4, TTC23, ADCY1, RIN3, PPFIA4, MOBP, EPHA3, CHRNA6, LIN7B, RPS21, SERINC5, ZNRF1, H2AJ, NFS1, CHAC2, TIGAR,
DDX10, MIS18A, PTBP2, GEMIN6, MMP10, ITPA, EMCN, NDUFB9, GYS1, PBX3, CHD1, CHD9, RPL36, RO60, AKT1S1, DNM1, SRR, SLC25A12, BICD2, KAT14, NDUFC2, SPAG4, PHTF1, NDN, L3MBTL3,
PPP2R2D, RPL26, ZMYM5, SCN4B, YPEL3, NIN, LIMCH1, WDR1, PXMP2, GALK1, ARHGEF2, ARL4C, SLIT3, MYO1E, CAP2, TUFT1, SLC20A2, WNK1, NEU1, ACVR1C, CCN4, KLF13, NARS1, TRIM63, AASS,
GAS2, RAI14, PCCA, SELENOM, WFDC2, PDPK1, UBD, CEACAM1, NCOA2, KLHL15, MRI1, AUP1, AP4B1, SOX30, EMC2, ATF7, RCSD1, DOP1A, CEP85L, ITGA2B, KISS1, PRIMPOL, NMT2, DEK, ACVR2B,
ENDOD1, SCAND3, PYGM, VKORC1, ASGR1, GNRHR, GTPBP2, SFTPC, FETUB, CAPNS1, PSD3, MLLT11, ZNF37BP, UCK2, STXBP1, FAH, MAPK7, SRPK2, SLC2A9, FHL1, SORBS3, ADCY8, ASXL1, GPR146, OBSL1,
EMILIN1, CTTNBP2NL, TCEA2, CHFR, PEG10, FNDC5, HSF2, USO1, PIK3C2G, NAE1, PUS3, GRIK3, ATP6V1C2, POPDC3, GRM3, GALK2, NMNAT2, NAPA, SAMM50, UBE2V2, ORAI1, NME6, CCDC68, ELMO1, SNX9,
ATE1, TRIM14, GGCX, ABTB3, MBD3, PEX12, UGT2B28, RPL14, TLCD4, PTS, PES1, CCNL2, SLC2A8, KRT80, HEYL, DUSP7, TGIF2, ELP2, SAMD9, FAM111B, TTC17, ARPC5L, CUEDC1, CLIC2, PAGR1,
ARHGAP21, WDR75, OMA1, TSN, MTHFSD, CLN5, SS18L2, PPP4R4, PSMF1, MYSM1, STOML2, NUDT15, EHBP1L1, H2BC10, RNF44, CCDC69, RBM18, SIX4, NCAN, MEX3C, PRR7, SOCS4, PXDC1, POP1, MTFP1,
PLS3, MED1, GFRA1, KL, ANTXR1, MYCBP2, CKLF, STARD4, ZAP70, HMGN3, HMGN2, PLP1, GNAO1, HIBADH, SEMA5A, PASK, LHFPL6, SERP1, CLTB, S1PR3, DECR2, MAFB, NACC2, CLMP, CSNK1G1,
HS6ST2, ZC3H12A, UBE2G1, NUS1, ITM2C, ITM2A, TTLL12, BRD3, SPTBN2, APPL2, TRIM27, JPH1, PARPBP, CSTF2, SLC25A24, STEAP3, RAB3A, SOX13, TMTC1, DIXDC1, ING3, PCBP2, KIFAP3, DDX3Y, KIF5C,
MOSPD1, BZW2, FKBP3, RAG1, FECH, TMSB4X, CSRP3, CADPS2, VSNL1, SLC6A12, EDN2, CUX1, SDHB, PFN1, FGF8, TEF, ARF4, PAK2, NDUFAB1, NGEF, RAB3D, RPL10A, AIF1, PSMC2, ANGPT2,
E2F2, PLA2G7, CD40LG, MPDU1, BTG4, PLA2G3, SERF2, SNRPD2, MYO19, NLE1, NTN1, RNF207, TMEM134, POU2AF1, RABIF, EDF1, WHR1, SYN3, TTYH2, TBC1D2B, RIOK1, R3HDM2, UBE2Q1, STX5, GTPBP3,
PFDN4, RAB26, HAUS8, CCDC85A, PTGR3, AMN1, DNM3, PMPCA, FFAR2, NDUFS6, AZI2, CBLN1, STXBP3, C2CD5, FDX2, RPF2, UBN2, PTPN14, FKBP14, WNT10A, FSD1L, GNS, ARL13B, TRAK2, ZNF84,
SLC29A2, DCAF8, PCNX2, GNA11, CELSR1, NFXL1, NELFE, SHKBP1, TMEM167A, CENATAC, FIBCD1, IFT80, CDK14, HJV, NDUFA1, C9orf72, HECTD4, GYPC, OSBPL3, FAM131B, SLMAP, NUP54, EMSY, EFNA5, TMEM14A,
GPR6, PCLO, ZDHHC12, DDX49, TM6SF1, ACOT9, DDX19A, RBMX2, MTMR4, MAK16, NTPCR, ATF7IP, AP5M1, UXS1, FLAD1, NCKIPSD, YPEL2, KCTD12, CALB2, SYNE2, DHX9, B4GALT1, ETNK1, TPMT, UBE2H,
ADHFE1, BST2, CYSLTR1, SLC7A2, SOX17, SLC5A1, STAT5A, CGB3, MAF, ANTXR2, ANXA7, CRYL1, DUSP14, SLC26A2, ALDH4A1, SLC67A1, CCR6, SUMO1, TOPBP1, C7, ESCO2, TNFRSF11A, SFTPA1, SELP, FKBP10,
SULT1D1P, CLINT1, KCNA1, CRADD, GLTP, CLSPN, ULK1, MECOM, GNG2, TAF9, CDH8, APLP1, CILK1, LPGAT1, HIPK1, TOR1B, NDUFA2, CLEC11A, PJA2, RAP2B, PRODH2, SARAF, MYO7A, QPRT, HDHD3,
RAB11B, PLCB3, TNPO1, HNF1B, CARMIL1, GPHN, RPS9, PRRC2C, RETN, HTR1B, GOLGA8A, DENND2C, SAMSN1, FAT3, DIS3, PTGR2, RABAC1, HOXD3, MATN4, ZNF367, KLHL27, SMYD5, HSPB9, DHRS7B, NAT10,
EIF3M, CBR4, SLC35E3, CTDSP1, GPRASP1, IBTK, MRPS34, CNOT6L, AFF1, NAPB, S100A2, PARP16, PPWD1, LMBR1, FBXO8, PGAP1, EFNA2, CD300A, UTP15, G3BP2, ZNF467, SMAP1, LRRC8A, TANC2, LRRCC1,
DMKN, RBM4B, TAF13, RGMB, PHF10, GRAMD1B, MRTFA, SFRP1, C5, BSCL2, F10, TFAP2C, KRT15, NPPC, CLIP1, GAS5, CLGN, L1CAM, TSPAN8, CYP24A1, EEF1G, AOC1, TESC, ANAPC5, PPIH,
EPHA5, THYN1, LRRN3, TMBIM1, SPATA7, SCN3B, TMEM45A, LRIG3, FAF1, PFKFB2, SETD5, MUM1, MCC, UBA7, H2BC12, SLC30A2, MOCS1, HPCAL4, SMN1, TAOK1, AMPH, CDS2, SLC48A1, TAPBP, GTF2B,
CNP, YPEL1, CD2AP, JAKMIP2, TIGD7, NLRC3, ZNF85, RPUSD1, KATNBL1, DBR1, ZNF143, TMEM138, SLC4A1AP, NR2C2AP, ZFPL1, H3C6, CCDC167, EMC4, ATG4D, YIF1B, ZNF346, SMIM7, COA3, ARK2N, BBS12,
SLAMF7, SLC33A2, APOBEC3G, VAV3, ACY1, CXCR3, NOG, FLNC, ATP2A1, KLKB1, RPS6KA2, CACNA1A, PCOLCE, CD48, BLNK, ROCK1, PAWR, POLB, TCP1, NCOA1, CHST2, UNC50, MPHOSPH8, LHPP, RMDN2,
IMMP2L, KRTCAP2, MRPS16, MIR214, GTF3C1, HOOK3, SHOX2, WASHC3, ZHX1, TBPL1, TMEM150A, ACSM5, PRXL2A, NTAN1, ZC2HC1A, PAIP2, NELFA, OGFOD1, TP53INP2, AFMID, TDRD3, SNX8, HYAL2, DEGS2, HUWE1,
ZBTB2, RELL1, TMEM147, S100PBP, PKNOX2, RTCA, REXO2, SNX29, RAB11FIP3, NLK, WBP1L, CARM1, ARMC8, RPL29, ACER3, LDB1, CNNM2, GPR39, USP4, TNFSF11, LYAR, RPL12, ABI1, ADIPOR1, CPA1,
THOP1, CASP8AP2, EWSR1, MFHAS1, AUTS2, TRERF1, CCL24, HDLBP, SAR1A, NXF1, LGALS4, CA8, GABRA6, EFNA3, SGPP1, TMEM176B, RFK, GTF3C2, MLPH, TLR9, WIPF1, KCND3, SLC1A6, EVI2A, NBL1,
NSD2, MRPS6, MAPK6, SLC6A13, RPL3, FRZB, PRKG1, MMUT, IMPDH2, ARID1A, CDC34, HFE, HSD17B11, SKAP2, RAPGEF4, RARRES1, PNOC, FBLN2, CARTPT, CBLB, SLC16A10, RPS7, SLC17A7, SCHIP1, SETBP1,
PSMD14, SEL1L3, RAN, MEN1, TOB2, KMO, PIN1, SURF4, COQ3, SGO2, TSC22D2, CRY2, RFTN1, SGK3, PLEKHB1, MATK, IFNAR2, GPR155, DEDD, COL4A6, NEO1, MEG3, MORF4L2, CDS1, SH2B3,
PHLDB1, TBC1D8, RPS4X, TMOD1, GIPC1, SLC36A1, MTCH1, PDSS2, FBXO11, JPT2, CHPF, SLC38A6, CTSF, UBAC1, ETFRF1, URI1, RPGRIP1L, MAP3K11, UTP3, AKIRIN2, RREB1, B4GALT2, ACTR1A, MAPK15, H3C1,
STOX2, MGAT3, MED30, BCAS1, CNST, SYMPK, ORMDL2, MARVELD1, DZIP3, BSDC1, RASIP1, LARP4B, DNTTIP2, ATN1, SLC30A6, BCL7A, MED27, EPM2AIP1, FIG4, LRP12, CCNT1, SART3, RASAL1, PLD4, PACSIN3,
BRMS1, TBC1D2, SLC60A1, STX17, TPRA1, ALOX15, HTR2A, PLA2G2A, SLC35F5, KLHL18, MTX2, TRPC4AP, SLAIN2, ZNF654, FGF11, MED23, MAVS, IQCB1, RPH3A, SUMF2, MACIR, B3GALT6, XKR8, KSR1, GFOD2,
VPS11, SOX12, ANTKMT, YTHDC2, IFIT5, VBP1, SPDYA, PNPLA4, STIMATE, FASTKD1, BDKRB2, PAPOLG, ZMYM4, UFL1, DIP2A, GNE, SERPINA6, ALDH18A1, FUT8, NR2F6, SP3, FSCN1, SFXN1, PON3, MVK,
UQCRC2, PAPSS2, TEK, IL7R, RAB27A, IFI35, YBX1, CNBP, AQP11, TBX1, SEC14L1, H4C8, DARS1, DDX1, MXD3, RASGRF1, TUSC3, ATP1B2, ADAMTS4, SIX1, SNRPB, RPS14, MOCOS, TOX3, AP1G1,
PHF20L1, CAMK2N1, CYGB, SLC46A1, ST3GAL5, PPP2CB, ITPR3, STAT4, LIPE, ERGIC2, ACSS3, DAGLB, KCTD14, PXYLP1, ZNF277, CEMIP, DNAJC19, KIF21B, SNTA1, BRD7, ACBD5, PLA2G4C, LRATD1, EPDR1, PUM1,
LCP2, TMEM86A, GTF2A2, SEC24A, CRIPT, USP53, NAGA, CACNA1B, DACH1, DPAGT1, QARS, SOX3, GOLGA3, SACM1L, GPR160, PTPRH, SUMO2, HAP1, MRPL30, THOC1, TTC7B, PCMTD2, HSPA12A, RDH5, CSGALNACT2,
PHF19, DIP2C, CLDN15, HPS3, GAS6, ABCE1, MAPK4, OSM, ITM2B, LMNB2, PTBP3, AGPAT2, WDR26, STK38, TACC2, NCF4, OAS2, DEDD2, SLC12A6, GPM6B, VASN, MZB1, FCER1G, YWHAH, GPN1,
CLASRP, CACNA2D1, KRT14, NOL12, IFI27, CYSRT1, DBF4, SMCR8, RFESD, CYB5R5, PTMS, CLDN5, THBS2, TPRG1L, CHST9, RAB33B, DPH3, INTS11, NR5A2, HACE1, PPIE, CAMLG, CCDC106, GDAP2, ZNF337,
F2RL1, TMEM208, TBC1D12, MAN2A2, RSPRY1, DOHH, ACTR10, TMX3, VPS37C, EFR3A, EXOC1, NOVA2, PCGF2, WDR90, DCP1B, ZNF559, SPOCD1, ZNF45, DCUN1D3, ATPSCKMT, NAXE, MUC1, ERG28, SIK3, RNF216,
CRAT, TOP3A, SPRTN, EID2, RING1, SLC18B1, SMPD1, HSD17B6, GRK5, IL6R, ETFB, UNC5C, WDR19, OSTM1, ANO10, PHF3, CDK20, ATAD5, TAGLN3, TP53BP2, CERS5, AP1S3, ITPKC, SPTLC3, SLC66A1,
BRAP, SETD4, TXNDC17, HACD4, ANKRD46, UGGT2, TMEM123, ARHGEF17, NUDT9, TPST2, TMT1B, HOMER3, NXPH3, TRIM36, CUTC, ARFGAP2, TERF2IP, SPOCK3, CADPS, SRPX2, VPS41, ERI2, ARF5, NUBPL, HEMK1,
SEMA3E, DNMBP, RBM47, OPN3, TMEM116, ARL8B, TSPAN3, TMEM106C, MYH4, GCNT3, MACROD1, RGS9, LHX2, PPID, RAD54B, KIF3A, APBB2, POLR3K, TBK1, KPNA3, ABHD3, SF1, SDHC, GALNT3, TLN2,
ITIH1, TBC1D4, ANKRD11, VAMP1, COQ10B, RPL41, TFEC, CLOCK, FOXC1, PIM3, USP7, ACACB, SIGMAR1, ZNF341, EOLA1, PVRIG, NRP2, ALDH1L1, PTGER3, ITGA8, CDK2AP2, LRP4, MRPS18B, GRK6, AMIGO2,
RAP1GAP, CYP2R1, KCNK5, MATN2, BAIAP2, ATP5MF, ACAD9, FXYD1, EPHB2, RHO, LGR5, PDE3B, KCNJ5, PSME3, BCKDHA, CNTN1, SH3BP5, ABHD14B, MAGI1, PDCD6IP, ELOVL1, RAPGEF5, TRIM2, COX7A2L, LHX8,
SYNPO2, TTC14, LIN7C, B9D1, PRUNE1, KANK4, CGGBP1, ATL1, FSTL3, CHAF1A, ZFX, GRM7, MIR200C, TTPAL, PCGF5, ATP8B2, TBC1D8B, SPP2, RPL34, STK3, H2BC8, FBXO3, CACNA1C, OSBPL2, PLVAP
